Organism: Homo sapiens
Source: Human Phenotype Ontology gene annotations

Genes in whose patients this phenotype was looked for and not seen (1):
- GNE (glucosamine (UDP-N-acetyl)-2-epimerase/N-acetylmannosamine kinase): thrombocytopenia 12 with or without myopathy (OMIM:620757, 0/2)

Phenotype: Anti-HLA antibody positivity
The presence of autoantibodies (immunoglobulins) in the blood circulation that react against a human leukocyte antigen (HLA).
Identifier: HP:0034016
Synonyms: Anti-human leukocyte antigen antibody positivity
Parent terms: is a Autoimmune antibody positivity
